Retrosplenial area, ventral part, layer 2
Mus musculus, Enrichr library Allen Brain Atlas

Set type: genes expressed above or below the brain average in a brain structure
Resource: http://www.brain-map.org/

Up-regulated or higher (301):
Abcb11 Abcb4 Abcc9 Acmsd Acrv1 Adgrf4 Adh4 Agmo Ahctf1 Aknad1 Alas2 Aldh7a1 Alg14 Alkbh7 Alox12b Alpk1 Ambn Angpt4 Ankk1 Ankrd29 Anxa1 Arap1 Arhgap29 Arrdc5 Asb1
Asb9 Ascl2 Atad2 Bcl11a Birc3 Btc Btn2a2 C10ORF128 C11ORF65 C11ORF88 C12ORF29 C17ORF53 C2ORF82 C3ar1 C6ORF118 Cacna1s Casq1 Cbfa2t3 Ccdc13 Ccdc18 Ccl17 Ccl25 Ccr2 Cd68 Cd84
Cdh1 Cdk15 Cdkl4 Cenpk Cgrrf1 Cib3 Cldn2 Clec5a Cltrn Cnga1 Cnn2 Col4a5 Col6a6 Colec10 Cox18 Cpne3 Crls1 Cst5 Ctla4 Ctrl Cutc Cxcl2 CXORF65 Daxx Dcstamp
Ddx60 Hrh2 Dkkl1 Dmrtb1 Dnase1 Dpy19l2 Dtymk Ednra Efhc2 Elf4 Epor Erg Erp27 Fam3b Fancc Fanci Farp1 Fbxl13 Fermt2 Fgf23 Fmn1 Fzd10 Fzd4 Gc Gdpd3
Gemin5 Gins2 Gjb3 Gp1bb Gpat3 Gpr33 Grik4 Gtf3a Gucy2f GZMH H2ac15 Has2 Haus6 Hemgn Hpdl Hs6st3 Hscb Hsd11b1 Icam1 Igsf1 Il1b Il20ra Il7 Immp2l Inhbe
Irgc Itga1 Itga5 Itgad Jag1 Kansl1l Kbtbd12 Kcne3 Kcng2 KIAA0391 Kirrel1 Klrd1 Klrg1 Kremen2 Krt32 Krtap15-1 Lamp3 Lcn6 Lcorl Lefty2 Lims2 Lman1l LOC100129924 LOC101929327 LOC102723903
LOC728637 Lrrk1 Lypd5 Mall Map2k2 Mei4 Meox2 Mex3c Mmgt1 Mmp14 Mmrn1 Ms4a8a Mtus2 Mycbp Myl2 Mylk Myo1e Myo1h Myo3a Mysm1 Naf1 Nat8 Nccrp1 Neurl2 Nlrc3
Nmu Noto Npb Npc1l1 Npm3 Npnt Nr1i3 Nrg3 Nsl1 Nt5e Ntsr2 Nuak1 Nudt17 Omp Oplah Opn1mw Or11h6 Or1d2 OR2T8 Or4e2 Or4n5 Or52b2 Or52h1 Or6n1 Or6s1
OR7C1 Osbpl1a Osm Osmr Otc Padi2 Parp4 Parvb Pask Pcdh9 Pcdha2 Pcdha6 Pde6c Pi4k2b Pjvk Pkd1l2 Pkd2l2 Plac8 Plekhh2 Pm20d2 Pold4 Ppig Ppp1r27 Ppp1r3d Ppwd1
Ppy Ptpn14 Ptprh Pygm Pyroxd2 Rab33a Rag2 Rdm1 Reg3g Rfx1 Rgs13 Rhoc Rnase9 Rnf152 Rs1 S100a8 Cd36 Scgb1a1 Scnn1a Serpina7 Serpinb12 Serpinb2 Serpinf2 Serpini2 Setdb2
Sim1 Slc11a1 SLC35E2B Slc41a2 Slc6a19 Smarca4 Snai3 Sox6 Spaca7 Spag6 Spo11 Stag2 Sult6b1 Tas2r131 Tbc1d8b Teddm1a Tes Tinag Tktl2 Tlr1 Tmc2 Tmem229a Tmem52 Traf3ip2 Trem1
Trp53i13 Trpm6 Ttll10 Uaca Ube2d1 Ugt2a2 Unc13d Vsig10l Wbp2nl Wdhd1 Wdr25 Wnt10a Wnt3a Zbtb7b Zcchc24 Zfp112 Zfp341 Zfp467 Zfp551 Zfp593 Zfyve26 ZNF616 ZNF91 Znrf4 Zscan30
Zyg11a

Down-regulated or lower (300):
6430548M08Rik, Abcd1, Abraxas2, Acads, Ache, Acsf3, Alg2, Alkbh6, Alms1, Ampd2, Ap1m1, Ap3s1, Hap1, Arhgap22, Arhgap24, Arhgap44, Arid1a, Arl8a, Ascc2, Asl, B3gnt8, Bag2, Bambi, Bcap31, Bcl7c,
Bfar, Blcap, Bphl, C10ORF35, C11ORF53, C14ORF37, C17ORF49, C17ORF70, C18ORF21, C1ORF21, C20ORF27, C3ORF38, Calb2, Calr, Camk2d, Capn7, Caskin1, Caskin2, Cbx5, Ccdc85a, Ccna2, Ccpg1, Ccrl2, Cct2, Cd8b1,
Cdc34, Cdca8, Cdkn2c, Cdo1, Cep170, Chid1, Cisd3, Clcn5, Cmtm3, Cnnm3, Cntfr, Col11a1, Col25a1, Coro1c, Cpsf3, Crb2, Crem, Crot, Csk, Ctnnbip1, Cygb, Dad1, Dbi, Dbnl, Dele1,
Dhcr7, Dlk1, Dnajb4, Dut, Ece2, Ecel1, Eef1a2, Eif2ak4, Eif3a, Ensa, Entpd6, Epha8, Ephb1, Eps15l1, Erh, Fabp12, Faim2, FAM127C, Fam199x, Fbf1, Fbrs, Fbxl4, Fetub, Fhl1, Flvcr2,
Flywch2, Fnbp1, G3bp2, Gabrq, Galnt11, Gan, Gap43, Gdpd2, Gfi1b, Glce, Glt8d1, Gmip, Gng11, Gpc1, Gpc3, Gphn, Grb10, Greb1, Gtf2f2, Gtf2h2, Hpcal1, Hsd17b13, Hsdl1, Hsf2bp, Htr1b,
Id4, Igf2bp2, Ing4, Ip6k1, Ipo4, Islr2, Itsn1, Jkamp, Jmy, Kansl3, Kcnk13, KIAA0895, Kifc1, Kin, Klhdc10, L1cam, Lamb3, Lcmt1, Ldhd, Lgals8, LGALS9B, Lig1, Lime1, Lpin1, Lrrn4cl,
Lsm4, Magel2, Map2k3, Mapk3, Mapkapk5, Mast2, Mcee, Mecp2, Mesd, Metap1d, Mmp15, Moap1, Morf4l1, Mpi, Mrm3, Mrpl39, Myh14, Ncam1, Ndn, Ndufb10, Negr1, Nek4, Nfs1, Nicn1, Nmur1,
Npc2, Nr4a2, Nrsn2, Nsfl1c, Nudt11, Nxph3, Nxph4, Oaz2, Opa1, P4ha2, Paip2, Pbx3, Pcdh17, Pcdha7, Pcsk1n, Pctp, Peg10, Peli3, Pglyrp2, Phf10, Phospho2, Pkia, Pnck, Poc5, Ppa1,
Praf2, Prkca, Prkcsh, Prmt1, Prokr2, Rab7, Rab9, Radil, Ranbp10, Rbm19, Rbms3, Rc3h1, Rcbtb2, Rec8, Ret, Rfk, Rgs10, Rnf25, Rpl35a, Rpp40, Rps12, Rps13, Rps19, Rsrc1, S100pbp,
Samhd1, Scg5, Sdf2, Sesn3, Sf3a1, Slc31a2, Slc38a10, Slc41a3, Slc44a2, Slc45a3, Slc6a11, Slc9a6, Slc9a7, Smarcd3, Smg1, Smurf1, Snrpb2, Sos2, Spag1, Sparc, Sptlc2, Srp72, Ssr4, Stc1, Stn1,
Stub1, Syt4, Tceal6, Tceal9, Tcirg1, Tead2, Tex10, Tex2, Tfb1m, Thoc3, Thra, Timm8b, Tmem163, Tmem72, Tmem9, Tmem91, Tmem94, Tmie, Tmx2, Tnrc6a, Lcp1, Tppp3, Trh, Trim24, Tyms,
UGT1A3, Usp48, Utp6, Vat1, Vat1l, Vcp, Vps37b, Vps72, Wdr11, Wdr6, Wdr7, Wnt4, Yju2b, Zap70, Zcchc12, Zdhhc20, Zfp202, Zfp423, Zfp598, Zmpste24, Zmynd19, ZNF483, ZNF773, Zyx, Zzz3
